Gene-disease associations from all sources, text mining included, DisGeNET
Organism: Homo sapiens

Nuchal Cord: SRCAP
Nuclear opacity: MIR34A, MIR335, MIR630
Nuclear sclerosis: PRDX6, RNF149
Numb chin syndrome: FOLH1
Numbness of tongue: ARSA
Numerous congenital melanocytic nevi: NRAS
Nutritional Hypophosphatemic Rickets: FGF23
Nutritional Rickets: VDR, PHEX
Nutritional steatitis: BICD2, SGPP2
Nystagmus 1, congenital, X- linked: FRMD7
Nystagmus and other irregular eye movements: SPTBN2
Nystagmus associated with disorder of the vestibular system: PRNP
O'Donnell Pappas syndrome: PAX6
OAT syndrome: TSPYL1
OBESITY (BMIQ14), SUSCEPTIBILITY TO: FTO
OBESITY, AGE AT ONSET OF: GHRL, GHRLOS
OBESITY, ASSOCIATION WITH: SDC3
OBESITY, EARLY-ONSET, SUSCEPTIBILITY TO: POMC
OBESITY, LATE-ONSET: AGRP
OBESITY, MILD, EARLY-ONSET: NR0B2, NUDC
OBESITY, MODIFIER OF: PPARG
OBESITY, SEVERE, AND TYPE II DIABETES: UCP3
OBESITY, SUSCEPTIBILITY TO: SH2B1
OBSESSIVE-COMPULSIVE DISORDER, SUSCEPTIBILITY TO: SLC6A4
OCCULT MACULAR DYSTROPHY: RP1L1, PLXNA2, ERG
OCULOCUTANEOUS ALBINISM, TYPE II, MODIFIER OF: MC1R, TYRP1
ODONTOHYPOPHOSPHATASIA (disorder): ALPL
OGUCHI DISEASE 2: GRK1
OI-EDS Combined Syndrome: COL1A1
OKT4 EPITOPE DEFICIENCY: CD4
OKUR-CHUNG NEURODEVELOPMENTAL SYNDROME: CSNK2A1
ONYCHOPATHY: CHI3L1, MMP10
OOCYTE MATURATION DEFECT 1: ZP1, ZP2, ZP3
OOCYTE MATURATION DEFECT 2: TUBB8
OOCYTE MATURATION DEFECT 3: ZP3, ZP2, ZP1
OOCYTE MATURATION DEFECT 4: PATL2
OPHTHALMOPLEGIA, EXTERNAL, WITH RIB AND VERTEBRAL ANOMALIES: MYF5
OPHTHALMOPLEGIA, ISOLATED: TRNN
OPTIC ATROPHY 1 AND DEAFNESS: OPA1
OPTIC ATROPHY 10 WITH OR WITHOUT ATAXIA, MENTAL RETARDATION, AND SEIZURES: RTN4IP1
